# spondylocostal dysostosis 1, autosomal recessive

Organism: Homo sapiens
Source: GenCC gene-disease validity submissions

Genes (1):
- DLL3 (delta like canonical Notch ligand 3): strong (autosomal recessive, Labcorp Genetics (formerly Invitae)) PMID:9662403 PMID:10742114; definitive (autosomal recessive, G2P) PMID:2805381 PMID:10742114; strong (autosomal recessive, PanelApp Australia) PMID:10742114 PMID:12746394

Identifier: MONDO:0020692
